Organism: Homo sapiens
Source: Harmonizome dataset GAD Gene-Disease Associations
Set type: disease
Association: gene-disease associations curated from genetic association studies
Measurement: genetic association by data aggregation from genome-wide association and other genetic association studies

Genes (15):
- ATXN1 (ataxin 1)
- BDNF (brain derived neurotrophic factor)
- DAO (D-amino acid oxidase)
- DISC1 (DISC1 scaffold protein)
- DPYSL2 (dihydropyrimidinase like 2)
- GRID1 (glutamate ionotropic receptor delta type subunit 1)
- GRIN2B (glutamate ionotropic receptor NMDA type subunit 2B)
- GRM3 (glutamate metabotropic receptor 3)
- GRM4 (glutamate metabotropic receptor 4)
- IL2RB (interleukin 2 receptor subunit beta)
- KCNN3 (potassium calcium-activated channel subfamily N member 3)
- NOS1 (nitric oxide synthase 1)
- RGS4 (regulator of G protein signaling 4)
- TUBA8 (tubulin alpha 8)
- VWF (von Willebrand factor)

Gene list: schizophrenia; schizoaffective disorder; bipolar disorder
disease cluster belonging to disease group psych (Genetic Association Database)
